Organism: Homo sapiens
Source: Probes & Drugs

Targets (9):
- ADRA1B (adrenoceptor alpha 1B): biochemical pActivity 4.62
- ADRA2B (adrenoceptor alpha 2B): biochemical pActivity 6.16
- ADRB3 (adrenoceptor beta 3): cellular pActivity 7.2
- ADRA1D (adrenoceptor alpha 1D): biochemical pActivity 4.62
- ADRA2A (adrenoceptor alpha 2A): biochemical pActivity 6.16
- ADRB1 (adrenoceptor beta 1): biochemical pActivity 6.14
- ADRA1A (adrenoceptor alpha 1A): biochemical pActivity 4.15
- ADRB2 (adrenoceptor beta 2): biochemical pActivity 6.34
- ADRA2C (adrenoceptor alpha 2C): biochemical pActivity 6.16

Compound: PD089341
